Organism: Drosophila melanogaster
Source: Alliance of Genome Resources disease annotations
Evidence codes: IEA electronic annotation

Associated genes (1):
- Prestin (prestin): implicated via orthology, IEA based on SLC26A5 (Hsa)

Disease: autosomal recessive nonsyndromic deafness 61
An autosomal recessive nonsyndromic deafness that is characterized by early childhood-onset moderate to severe sensorineural hearing loss and has material basis in mutation in the SLC26A5 gene on chromosome 7q22.
Identifier: DOID:0110513
Synonyms: autosomal recessive deafness 61; AUTOSOMAL RECESSIVE NONSYNDROMIC HEARING LOSS 61; DFNB61
Parent terms: is a autosomal recessive nonsyndromic deafness
